GO0005682 u5 snrnp
Homo sapiens, miEAA, miRWalk GO mature

microRNAs (38):
hsa-miR-27b-3p hsa-miR-615-3p hsa-miR-10b-5p hsa-miR-151a-5p hsa-miR-106a-5p hsa-miR-193b-3p hsa-miR-296-3p hsa-miR-149-5p hsa-miR-196a-5p hsa-miR-744-5p hsa-miR-484 hsa-miR-140-5p hsa-miR-25-3p hsa-let-7b-5p hsa-miR-1226-3p hsa-miR-30c-5p hsa-miR-361-5p hsa-let-7c-5p hsa-let-7e-5p hsa-miR-186-5p hsa-miR-1229-3p hsa-miR-124-3p hsa-miR-324-5p hsa-miR-3679-3p hsa-miR-16-5p
hsa-miR-425-5p hsa-miR-532-3p hsa-miR-23b-3p hsa-miR-106b-5p hsa-miR-93-3p hsa-miR-99a-5p hsa-miR-10a-5p hsa-miR-548b-3p hsa-miR-92a-3p hsa-miR-93-5p hsa-miR-17-5p hsa-miR-877-3p hsa-miR-30b-5p
